Transcription factor: TBX18 (T-box transcription factor 18)
Species: Homo sapiens
Database: ChEA3 tissue library, brain
Content: genes co-expressed with the factor in samples of this tissue

Co-expressed genes (300):
IGFBP4, CD248, NID2, ANPEP, COL7A1, LGALS1, EHD2, FBN1, AOX1, PDGFRB, RCN3, PTGER2, NIBAN2, MYOF, FN1, TGFBR2, COL6A2, GREM1, FOXL1, CAVIN1, IGFBP7, LOXL2, COL4A1, CSPG4, COPZ2,
CAV1, EFEMP2, COL6A3, ITGA5, CPA4, P4HB, COL13A1, DDR2, TRAM2, TBX2, LOXL1, TCIRG1, S100A6, COL4A2, INHBA, TLN1, ITGBL1, PIEZO1, TGFB1, MVP, ECE1, ITGB1, CLIC4, RTL3, COL1A2,
PAPSS2, PLOD1, COL1A1, MYH9, FOXC2, SERPINE1, CD109, TPM4, COL6A1, NID1, FSTL3, IGFBP1, ADAMTSL1, MMP14, ECM1, CAPN2, FBLN2, CAVIN3, FKBP10, PCOLCE, ENG, AHR, CFH, COL5A1, LAMB1,
PEAR1, COL5A2, SERPINA9, QSOX1, SRGN, CALR, UCN2, LTBP2, ABI3BP, SEC61A1, MYL9, NT5E, PF4V1, LASP1, ADAMTS2, SMTN, LAMC1, PLP2, RRBP1, CLEC3B, THBS1, TPM2, PLOD2, IGFBP6, KDELR3,
WDR1, TAGLN2, MSN, SSC5D, EHBP1L1, GJD3, CHPF2, APCDD1L, ACTN4, ITGA3, NTN4, CRIM1, CD151, FURIN, MLPH, LAMA4, RHOC, BMP1, FXYD5, ADM, TIMP1, THBS2, HLA-H, VASN, EMP3,
STEAP3, SHC1, GANAB, ACTN1, SCARF2, RRAS, SH2B3, EMILIN1, FSTL1, FRMD6, HCG4P7, COXFA4L2, MT2A, TXNDC5, ASS1, GPAA1P1, ASPH, MYO1C, FLNB, AHNAK, COL12A1, S100A11, TNFSF18, HDLBP, PDIA3,
GNG12, S100A16, CCN4, LAMP1, SNAI2, KANK2, SERPINH1, MT1L, SQOR, TIMP2, ADAMTS12, LAMB2, FLNA, P4HA2, PPIB, ESYT2, IL1R1, SPOCD1, GALNT10, SEC24D, MMP2, ETS1, ADGRA2, ARHGDIA, LAMA2,
MEDAG, TNFRSF10D, TMCO4, ALCAM, EVA1B, EMP1, CYP1B1, HEXB, CTHRC1, RP11-159J3.1, KRT34, TNFRSF12A, SYDE1, GLIPR1, ITGB3, ANXA1, FOXC1, CSAG1, DAB2, SLC4A2, HGF, SPARC, ISY1-RAB43, CCDC80, ITGA11,
AC004231.7, CCN2, MXRA8, PRKCSH, PLEC, GRN, MRGPRF, ZNF469, SIX1, PRRX1, CYBRD1, STC1, KLF2, CYBA, PVR, LTBP3, IRAK1, KRTAP1-5, ZYX, POSTN, NEK7, ELK3, LOX, MSC, ITPR3,
ANKRD52, CPED1, CAP1, BSG, VCL, CD59, LMF2, CALU, CEMIP, CCN1, CHPF, IQGAP1, CREB3L1, PXDN, MARVELD1, EIF4G1, ADAM12, ERGIC1, BGN, TGFB1I1, FLNC, GIPC3, GALNT2, GFPT2, SGMS2,
CAV2, TRAM1, S100A3, WNT5A, IGF2R, DCN, CPA3, DNASE1L1, TMPRSS15, OLFML2A, TPD52L2, PKM, ISLR, DUSP5, CXCL12, EDNRA, SLC16A3, TWIST2, LRP1, CXCL1, FOSL2, NOMO1, TGFBI, ALDH1L2, SRPX,
ARHGAP29, LRP10, CLMP, KIRREL1, MAN1B1, CD163L1, LIF, TRPV2, TBC1D2B, PALM2AKAP2, LRRC59, SLC12A4, FAP, SURF4, TSPO, HSPG2, PLXND1, SLFN5, MXRA7, CD164, GNS, ANXA6, ITGAV, POM121L9P, SLC38A2
